leucine degradation III
Saccharomyces cerevisiae, YeastCyc, ConsensusPathDB

Genes (9):
- ADH1 (alcohol dehydrogenase ADH1)
- ADH2 (alcohol dehydrogenase ADH2)
- ADH3 (alcohol dehydrogenase ADH3)
- ADH4 (alcohol dehydrogenase ADH4)
- ADH5 (alcohol dehydrogenase ADH5)
- BAT1 (branched-chain-amino-acid transaminase BAT1)
- BAT2 (branched-chain-amino-acid transaminase BAT2)
- SFA1 (bifunctional alcohol dehydrogenase/S-(hydroxymethyl)glutathione dehydrogenase)
- THI3 (branched-chain-2-oxoacid decarboxylase THI3)
